Transcription factor: ZNF454 (zinc finger protein 454)
Species: Homo sapiens
Database: ChEA3 tissue library, breast
Content: genes co-expressed with the factor in samples of this tissue

Co-expressed genes (300):
USP17L27, USP17L28, USP17L29, USP17L30, RP11-126F18.2, CTD-2206N4.4, RYR1, RP11-810P12.1, LL22NC03-84E4.13, ZNF426, CTD-2197M16.1, RADIL, CHRND, NOS2P1, KCNQ2, MTATP6P21, CLK4, TRBV22-1, OR7E1P, OR9I2P, PGA3, MTCO3P41, PGA4, RP11-467J12.2, OR4F1P,
RP11-350G8.4, AC009500.2, RP11-435I10.6, DNM1P49, RP11-431K24.2, AC114755.4, RP11-2L13.1, RP11-260N14.1, RP11-451O13.1, AC012362.3, SIGLEC18P, ZNF256, RP13-34L8.7, SUB1P2, IGLV3-26, AC138647.1, RP11-335E14.1, CSPG4P5, IFNNP, OR10A2, LMAN1L, TUBB2B, RP11-241I20.1, CTC-431G16.3, RGP1,
RP11-645C24.4, RP5-965K10.3, YWHABP1, DDX18P6, RP11-347C12.8, OR52P2P, HLA-DPA3, FEN1P1, OR7E15P, PCNAP1, HMGB3P19, HNRNPCL3, RP11-57A19.4, ALG1L13P, ZNF343, NRBF2P4, ST13P5, GFY, RP11-19P22.6, MARK2P13, AL022344.2, CYP4A26P, WBP1LP10, AP000436.4, SNRPGP3,
RP11-353J17.3, FAM86B3P, WFDC13, RPL26P34, ENPP7P13, BSNDP4, RP11-146P2.1, PPIAP19, IGHVII-26-2, GOLM2P1, RP3-384D21.2, RPSAP17, CHCHD4P3, AC013442.1, DUSP5P2, CYP4F24P, OR2L3, RP11-121C6.4, CEACAMP11, TRIM50, CUL1P1, PDE6C, MTCO3P35, PANX3, RP11-471B18.1,
IGLV3-13, RPL22P19, RP11-885B4.2, RPL21P112, CTD-2007F2.1, RP11-560L11.1, RP11-325P15.1, KRTAP10-7, GSTM4, DUX4L7, KLF17P2, USP17L24, USP17L25, USP17L26, RP11-822E23.4, OR5D16, RP11-547L9.1, BANF2, OTOL1, MTATP6P22, CD5, CHCHD2P5, SCP2D1, HS3ST6, RP13-75G22.1,
RPL29P30, CNOT4P1, RP11-407N8.4, RP11-666O2.1, FBXO31, RLBP1, MIOXP1, RPS6P23, DEFB107A, KIAA1755, FTLP5, RP11-643N23.1, RP11-347J14.4, OR2N1P, RP11-736K12.1, RP11-15B24.3, RP11-822E23.5, RPL31P47, RP11-378I6.2, CST11, OR52E6, RPS2P2, HIPK4, AC026369.1, RP11-1114A5.6,
FAM90A17, BIN1, TIMM21, KRT8P13, CH17-8C20.4, FSCB, SLC16A1P1, OR10AC1, PIGZ, ZNF557, RP11-697E2.12, RP5-1053E7.3, OR5B19P, OR7E105P, FOXN3P1, TAS2R42, ZNF707, KCNS2, ADAM6, RP11-443I9.1, TMEM114, TPTE2P3, DUX4L20, DUX4L22, DUX4L23,
DUX4L24, RNF112, RP11-72M10.8, NELFA, TLX1, TTLL2, CH17-333M13.1, OR11H6, PGLYRP4, RP11-274J7.3, MTND6P6, RPSAP62, GS1-111G14.1, LHX3, HNRNPA1P17, RP11-174F8.1, RP1-43O17.2, TATDN3, RASSF5, KRT18P2, TACR3, DEFB107B, OR4N1P, RP11-19P22.2, DSTNP2,
RP11-462H3.2, RPL4P1, RP11-153M7.1, NPAP1P2, FP325317.1, IFNL4P1, CYP3A51P, ISCU, RP11-395M19.1, HTR1D, RP11-15J10.8, GFRA4, KIF2B, RP11-51L5.4, IGHVIII-26-1, NAALADL1, LRRC37A7P, AC012454.4, CRP, RP11-810K23.6, WFDC10A, SPN, RP11-566K19.5, MLIP, UBTFL1,
RP11-1109M24.15, TPK1, CEACAMP10, LRTM2, MTND5P25, RP11-420A21.1, CYP3A7-CYP3A51P, RP11-16O13.1, RP13-580B18.1, SULT4A1, COQ8A, ZPR1P1, LEUTX, OR4K14, NPAS1, AP000654.5, AC006466.5, AC079776.4, C1QL2, DSCAML1, OR51H1, RPSAP63, TAS2R5, NUBP1, TRIM34,
NFYC, FOXN4, VWC2, ZNF230, OR4C12, AC105339.1, OR4X2, AC092642.1, SPNS2, YIPF5, GDF3, OR4A16, SFTPB, KCNJ9, CD180, KIRREL3, AC005351.1, MTCO3P45, CSPG4P4Y, GTF2IP20, CSPG4P3Y, FKBP6, PSMD10P2, RFPL4AP1, ATP6V0D1,
GOLGA8R, RP1-182O16.2, SLC2A7, HAUS4P1, DNM1P34, HSD11B2, UNCX, VRTN, SPECC1L-ADORA2A, HHIPL1, FAM110D, IL22, KRT84, ANGPTL5, CCDC38, PTPN20, BARHL2, REC114, MRPS18AP1, RPL13AP17, GJB3, IGHVII-20-3, RP11-627D16.2, SLC7A14, SLC22A8
